phospholipid binding
Arabidopsis thaliana, Gene Ontology annotations

Binding to a phospholipid, a class of lipids containing phosphoric acid as a mono- or diester.

Identifier: GO:0005543
Parent terms: is a lipid binding
Child terms with annotated genes: phosphatidylserine binding (10); calcium-dependent phospholipid binding (12); 1-phosphatidylinositol binding (19); phosphatidylethanolamine binding (11); phosphatidylcholine binding (5); phosphatidic acid binding (20); phosphatidylglycerol binding (1); phosphatidylinositol phosphate binding (67); ceramide 1-phosphate binding (5)
Aspect: molecular function
Evidence codes: IBA biological aspect of ancestor; IDA direct assay; IEA electronic annotation; IMP mutant phenotype; ISS sequence or structural similarity; TAS traceable author statement

Genes annotated directly (10):
- C2 (Calcium-dependent lipid-binding (CaLB domain) family protein): enables, IMP PMID:25465408
- PLL1 (poltergeist like 1): enables, IDA PMID:20348433; IEA
- BAP1 (BON association protein 1): enables, IDA PMID:17018034
- ZAC (Calcium-dependent ARF-type GTPase activating protein family): enables, IDA PMID:11202441; IEA
- POL (Protein phosphatase 2C family protein): enables, IDA PMID:20348433; IEA
- ABCI15 (trigalactosyldiacylglycerol2): enables, IDA PMID:16818883; IBA
- AT2G43160 (ENTH/VHS family protein): enables, IDA PMID:17277094; IBA
- AT5G37740 (Calcium-dependent lipid-binding (CaLB domain) family protein): enables, IMP PMID:25465408
- ANN5 (annexin 5): enables, IDA PMID:25019283
- SNX2b (sorting nexin 2B): enables, IDA PMID:19825596; IBA

Genes annotated directly: enables, IEA (21):
AGD13, AT1G03050, AT1G05020, AT1G14686, AT1G14910, AT1G25240, AT1G33340, AT1G68110, AT2G01600, AT2G01920, AT2G25430, AT3G07940, AT4G02650, AT4G25940, AT4G32285, AT4G40080, AT5G10410, AT5G35200, AT5G57200, AT5G65370, PLL3

Genes annotated directly: enables, IBA (9):
- AT1G08670 (ENTH/VHS family protein)
- GLE1 (nucleoporin GLE1-like protein)
- AT3G23350 (ENTH/VHS family protein)
- AT3G59290 (ENTH/VHS family protein)
- EMB2766 (structural constituent of nuclear pore)
- AT3G46540 (ENTH/VHS family protein)
- SNX2a (sorting nexin 2A)
- AT5G11710 (ENTH/VHS family protein)
- AT3G16310 (mitotic phosphoprotein N' end (MPPN) family protein)

Genes annotated directly: enables, ISS (9):
- AT1G23140 (Calcium-dependent lipid-binding (CaLB domain) family protein)
- AT1G66360 (Calcium-dependent lipid-binding (CaLB domain) family protein)
- AT1G48590 (Calcium-dependent lipid-binding (CaLB domain) family protein)
- AT1G70810 (Calcium-dependent lipid-binding (CaLB domain) family protein)
- AT5G47710 (Calcium-dependent lipid-binding (CaLB domain) family protein)
- AT1G73580 (Calcium-dependent lipid-binding (CaLB domain) family protein)
- EHB1 (Calcium-dependent lipid-binding (CaLB domain) family protein)
- AT1G70790 (Calcium-dependent lipid-binding (CaLB domain) family protein)
- AT2G01540 (Calcium-dependent lipid-binding (CaLB domain) family protein)

Shown not to apply (1):
- AT5G11710 : enables, TAS PMID:17277094

Further genes annotated to more specific terms (99):
ACBP1, ACBP6, ACD11, ANN6, ANNAT1, ANNAT2, ANNAT3, ANNAT4, ANNAT7, ANNAT8, APG8A, APG8H, AT1G11440, AT1G75370, AT2G01060, AT2G16005, AT2G16380, AT2G44640, AT3G26070, AT3G29075, AT4G34660, AT4G39670, AT4G39690, AT5G04920, AT5G39570,
AT5G61910, AT5G63060, AtATG18a, ATG18B, ATG18C, ATG18D, ATG2, ATG8B, ATG8C, ATG8D, ATG8E, ATG8F, ATG8G, ATG8H, ATPI4K ALPHA, ATX1, BON1, BON2, BON3, CCT1, CCT2, D6PK, DRG1, EDR2, ERD10,
ERD14, EXO70A1, EXO70A2, EXO70A3, EXO70B1, EXO70B2, EXO70C1, EXO70C2, EXO70D1, EXO70D2, EXO70D3, EXO70E1, EXO70E2, EXO70F1, EXO70G1, EXO70G2, EXO70H1, EXO70H2, EXO70H3, EXO70H4, EXO70H5, EXO70H6, EXO70H7, EXO70H8, FT,
G18E, GLTP1, GLTP2, GLTP3, MAP18, PCAP1, PDE320, PDK1, PDV1, PDV2, PEN2, PH1, PLAT1, PLDALPHA1, PLDBETA1, PLDGAMMA1, PRAF1, ROF1, SEC3A, SEC3B, SNRK2.10, SNRK2.4, SPHK2, SYTA
